# lateral segmental nerve root glial cell

Organism: Drosophila melanogaster
Source: Alliance of Genome Resources curated wild-type expression

Segmental nerve root glial cell that lies at the point where the intersegmental and segmental nerve roots meet to form a single peripheral nerve.

Genes expressed here (5):
- eEF1alpha1 (eukaryotic translation elongation factor 1 alpha 1): (embryonic stage 16, in situ reporter) PMID:18296030; (embryonic stage 14, in situ reporter) PMID:18296030; 1 more
- nrv2 (nervana 2): (embryonic stage 16, in situ reporter) PMID:18296030
- bero (belly roll): (embryonic stage 14, RNA in situ) PMID:18296030; (embryonic stage 15, RNA in situ) PMID:18296030; 5 more
- H15 (H15): (embryonic stage 15, in situ reporter) PMID:18296030; (dorsal closure stage, in situ reporter) PMID:18296030; 5 more
- ftz (fushi tarazu): (embryonic stage 13, in situ reporter) PMID:18296030; (dorsal closure stage, in situ reporter) PMID:18296030; 11 more

Identifier: FBbt:00001310
Synonyms: L-SNG; segmental glial cell 3; SG3
Parent terms: is a segmental nerve root glial cell
